Gene list: Elastosis perforans serpiginosa
Species: Homo sapiens
Database: Enrichr library Rare Diseases AutoRIF Gene Lists
Set type: genes associated with a disease
Resource: https://amp.pharm.mssm.edu/geneshot/

Genes (11):
MARCO CD4 KY LAT ABCC6 LEPR APC ITCH C3 ANG CAST
